GO term: sterol homeostasis
Species: Arabidopsis thaliana
Database: Gene Ontology annotations
Description: Any process involved in the maintenance of an internal steady state of sterol within an organism or cell.
Identifier: GO:0055092
Parent terms: is a lipid homeostasis
Aspect: biological process
Evidence codes: IMP mutant phenotype

Genes annotated directly (3):
- SMO1-2 (sterol C4-methyl oxidase 1-2): involved in, IMP PMID:29288621; IMP PMID:31341004
- ACBP1 (acyl-CoA binding protein 1): involved in, IMP PMID:28500265; IMP PMID:29288621
- SMO1-1 (sterol-4alpha-methyl oxidase 1-1): involved in, IMP PMID:28500265; IMP PMID:31341004
